Disease: Dyskinesias, Paroxysmal
Species: Homo sapiens
Database: DisGeNET, all sources
UMLS: C0752210
Class: Disease or Syndrome

Score 0.3 or more (2):
NKX2-1 CACNA2D2

Score 0.1 to 0.3 (7):
PRRT2 SLC2A1 KCNMA1 PNKD SCN2A SCN8A KMT2B

Score below 0.1, mostly text-mined (6):
FGF14, ECHS1, SLC16A2, TAF1, BFIS1, PIGN
